Set: GOMF_TRNA_PSEUDOURIDINE_SYNTHASE_ACTIVITY
Species: Homo sapiens
Database: MSigDB 2026.2.Hs, GO molecular function
Description: tRNA pseudouridine synthase activity
Exact source: GO:0106029

Members (10):
PUS10 PUSL1 PUS1 RPUSD4 TRUB1 TRUB2 PUS3 RPUSD1 PUS7 RPUSD2
